racemase and epimerase activity
Homo sapiens, Gene Ontology annotations

Catalysis of a reaction that alters the configuration of one or more chiral centers in a molecule.

Identifier: GO:0016854
Parent terms: is a isomerase activity
Child terms with annotated genes: methylmalonyl-CoA epimerase activity (1); alpha-methylacyl-CoA racemase activity (1); racemase and epimerase activity, acting on amino acids and derivatives (2); racemase and epimerase activity, acting on carbohydrates and derivatives (12); NAD(P)HX epimerase activity (2)
Aspect: molecular function
Evidence codes: NAS non-traceable author statement

Genes annotated directly (1):
- DHRS9 (dehydrogenase/reductase 9): enables, NAS PMID:11294878

Further genes annotated to more specific terms (18):
- AMACR (alpha-methylacyl-CoA racemase)
- DSE (dermatan sulfate epimerase)
- DSEL (dermatan sulfate epimerase like)
- FUOM (fucose mutarotase)
- GALE (UDP-galactose-4-epimerase)
- GALM (galactose mutarotase)
- GFUS (GDP-L-fucose synthase)
- GLCE (glucuronic acid epimerase)
- GNE (glucosamine (UDP-N-acetyl)-2-epimerase/N-acetylmannosamine kinase)
- GPI (glucose-6-phosphate isomerase)
- MCEE (methylmalonyl-CoA epimerase)
- NAXE (NAD(P)HX epimerase)
- RENBP (renin binding protein)
- RPE (ribulose-5-phosphate-3-epimerase)
- RPEL1 (ribulose-5-phosphate-3-epimerase like 1)
- SDSL (serine dehydratase like)
- SRR (serine racemase)
- YJEFN3 (YjeF N-terminal domain containing 3)
